Organism: Mus musculus
Source: miEAA, miRPathDB GO Biological process mature

microRNAs (2):
mmu-miR-1932 mmu-miR-450a-5p

microRNA set: sister chromatid segregation
